Gene set: Pancreatitis
Species: Homo sapiens
Database: Harmonizome dataset CTD Gene-Disease Associations
Description: Inflammation of the pancreas.. INFLAMMATION of the PANCREAS. Pancreatitis is classified as acute unless there are computed tomographic or endoscopic retrograde cholangiopancreatographic findings of CHRONIC PANCREATITIS (International Symposium on Acute Pancreatitis, Atlanta, 1992). The two most common forms of acute pancreatitis are ALCOHOLIC PANCREATITIS and gallstone pancreatitis. (Experimental Factor Ontology, EFO_0000278)
Link: http://ctdbase.org/detail.go?type=disease&acc=MESH:D010195
Set type: disease
Association: gene-disease associations by manual literature curation
Measurement: association by literature curation

Genes (948):
INS HLA-DRB1 PPP3CA MPO NUPR1 CLDN2 HGF SST CCK TRPV1 ALB LPL PTGS2 CNR1 CFTR CNR2 PRSS1 SPINK1 HLA-DQA1 IL6 TNF CASP3 IFNG CCL2 BCL2
IL1B PPARG JUN DDIT3 CASP8 ICAM1 GSK3B RELA FAS FASN VEGFA SOD2 CASP9 NFKBIA ABCC3 LEP NOS2 BAX ABCB11 BCL2L1 IL10 CAT CXCL8 SREBF1 HMOX1
ADIPOQ TGFB1 ABCB1 CYP3A4 FOS NFKB1 CXCL1 AKT1 GSTP1 NR1I2 CEBPA HSPA5 CCL5 S100A8 TP53 TIMP1 HMGCR STAT3 NR3C1 IGF1 XBP1 SOD1 MMP2 PRL EGR1
NFE2L2 ABCC1 VCAM1 ATF6 CDKN1A IL4 PARP1 HIF1A ATF4 CYP1A1 PLAT CD44 CDKN1B EDN1 IL2RA XIAP CFLAR ABCC2 AGT CYP1A2 EIF2AK3 CCND1 ABCG2 MYC MAPK3
NQO1 NOS3 ME1 LDLR CXCL10 SLC22A7 S100A9 MAPK8 CES2 NR1I3 IL2 CD36 GPT TFRC MMP9 BDNF ALDH1A1 MAPK1 DUSP1 GSTA1 PCNA COL3A1 CYP3A5 FMO1 CXCL2
SPP1 CYP2E1 MAPK9 CCL3 GADD45A CDK2 CPT1A IL12B ATF3 ERN1 NPPA COL1A1 CEBPB CYP2C9 TNFRSF10B RB1 EGFR GSTM1 FADS2 NOS1 KLF4 TNFSF10 HSPA1A GCLC SLC22A2
CTNNB1 CASP7 BIRC5 GSTT1 EIF4EBP1 PRKACB CRP FSHB HMGCS2 CCN2 E2F1 IGFBP1 BAD PPARA CYP8B1 CCNB1 STAT1 FASLG UCP2 TIMP2 ATP2A2 ARG1 PRKCB ATP5F1B TNFRSF11B
APP GSR SERPINE1 CYBA CDH1 ACACA CYP27A1 NPPB ASNS HNF4A ADIPOR2 CCL4 ANGPTL4 IRS1 ACTA2 BID SLC1A5 CCNA2 CYP2B6 IL1RN NRP1 BAK1 GCLM EIF2S1 SLC22A1
MKI67 CDKN1C SNCA GAPDH H2AX IL12A CYP2C19 NR1H4 CYP2C8 DHFR XDH CLU NOCT PDK4 UCP1 TF ACHE CYCS GPX1 PLCG1 JUND MMP3 PPARGC1A THBD PKLR
MAOB GFAP TH IL1A PSAT1 GPX2 JAK1 DCN THBS1 PTK2 POR SCD CYP26A1 NAP1L1 COX6A1 EGF PNPLA2 ANXA1 SRC ACACB FOXO1 G0S2 GPX3 CDC6 NGF
MAP2K1 FGF21 CITED2 MAOA FN1 CSF2 MSMO1 LAMC2 SLC10A1 JUNB FDPS CRYAB MMP13 IKBKB UGT1A1 INSR CCND2 MBP LBP LCAT TRIB3 TK1 TAGLN VIM CREB1
CAV1 IFIT1 CD14 SCARB1 IL1R1 GPAM CCNL1 CDK5 SLC3A2 DDIT4 IGF1R FABP4 TJP1 LOX CCL7 NR0B2 PCDH7 SPARC STAR ARC PDSS1 PPARD PLA2G2A CYP7A1 RPS6
HBEGF PDGFRB CCL20 C1S CEBPD CD68 FOSL2 HSPA2 ABCG1 TDO2 BNIP3 ZBTB16 GLUL CA2 INHBE CLDN1 AR CAMK2A VDAC1 CDC42 UQCRB IGFBP3 HSPD1 SIRT1 HSD17B4
GAP43 TFF3 DEPP1 PCSK9 SRM MTOR ATP1B1 GSTA2 GADD45B MYH7 BCL2L11 MAP2K2 OPA1 MGLL FOXA2 TNFRSF1A CYP2D6 TIMM17A UNG CCND3 HSF1 CDC25B ACOX1 ENC1 PPP1R15A
NPY NDUFA5 AKR7A3 NR2F2 VDR GPLD1 KRT23 NDRG1 PON1 IL18 GDF15 OCLN PLOD2 COL6A3 LIFR SDHB TLR4 PCK1 CXCR4 F3 DGAT1 SLCO2B1 ACADM FGF2 POMC
ERBB2 ECI1 LEF1 HPS1 CYP1B1 MARCKSL1 MYH6 CTSB MCL1 BTG2 HMGCS1 SP1 ELOVL3 CYB5A IDI1 NDRG2 SLC2A3 POU5F1 ATP5F1E GRINA CCNE2 C3 NES CYP19A1 MTHFD2
CASP12 SLC22A8 FKBP5 PDIA3 FOSB VGF CTSL MTHFR ODC1 ALOX5AP CYP4A11 PER1 GTPBP1 ABCB4 BMP4 MDM2 FDFT1 CAVIN3 SLC2A2 CFD FOSL1 SQSTM1 ATP5PB PRDX2 EGR2
TFAP2A SLC10A2 SERPINB9 PCTP CDK4 KLF6 GADD45G AIFM1 HSP90AA1 TAC1 LITAF G6PC1 MEF2A DSC2 ALDH2 EFNA1 SPINK5 SELP UQCRC1 STK11 PCSK6 CASP1 ABCC6 PRKCZ NTS
MAP2 PFKFB3 SMAD7 SLC66A2 FMO4 CCNE1 RAD50 PCK2 FADS1 F2 IKZF4 ABCC4 BCAR3 KLF5 REN TYMS RGS2 C3AR1 CAPN2 NDUFB3 NIBAN1 CASP6 TPM3 CBS AHR
MRC1 PLG CDC25A RXRA EPO APAF1 SLCO2A1 FOXQ1 ANXA2 EPHX2 BIRC3 SOCS2 IRS2 ADM DRD2 PIGA RAC1 AGPAT4 CYBB PPP1R15B PHGDH RAB31 SLC4A4 APOB PRKCA
NCF2 MARCKS TLR2 CCNG1 TGM2 FABP1 BMP2K YWHAB FMO2 ALPI CX3CL1 TXN ID1 DPP4 SAR1A HOMER2 TIFA GRB10 CAPG TRAF2 ITGAM HSPA8 SHCBP1 SLC16A6 NPC1L1
MMP1 CYP7B1 ABCG5 DHCR24 AFP PRKAA2 GUCY1B1 EEF1G ANXA3 CXCL5 SDHD RASGRF1 SLC2A4 THRSP SULT1A1 WARS1 GHR APOA1 IL5 HSPA1B DRD1 IGFBP2 FABP2 MCAM APCS
NUCB2 PGR APOE TIMM23 CDK1 GTF2H5 EIF2B4 BCL6B S100A6 EHHADH ESR1 PLTP PDE4B NEFH SMAD2 SELE GSN CCR2 BHLHE40 TMED9 KNL1 BACH2 ALOX15 GEM CSNK2A1
INSIG2 SELENOP APOA4 ATF2 CES1 TBX21 ARHGAP5 ENO1 NAT1 FMO3 ITGA2 ITPR1 NR1H3 IFRD1 NUCLEOLIN MAP2K3 S1PR1 RELN KDELR2 DHCR7 GSTM3 LEPR UGT2B17 HPGD MUC1
SLC40A1 ARHGEF2 ACOT4 ENTPD1 PPP1R2 ID2 RNASE4 GOT1 ENO3 MMP10 SARS1 NAB1 SLC25A13 PMAIP1 BIK FYB2 MMP14 F2R ITGB2 ATP5MC3 CLTB SERP1 SLK S1PR3 IDH2
SLC16A1 CDO1 SDC2 LPIN1 HSPB1 CTSD CYP39A1 TIPIN COX6B1 SLCO1B1 SLC22A6 LHB FOXO3 SMAD6 CYP4B1 REEP6 LBH TGIF1 CXCL12 PLA2G7 APOC3 SLC27A2 MCM7 PLA2G12A SLC25A3
MID1IP1 AJUBA FLNB OSBPL7 IGFBP5 CYP17A1 ACOT1 AGER RBP4 PTGS1 KIF23 FOXM1 SERPINI1 DACT1 GGH BMP7 EIF5 FKBP4 TJP2 SLC22A9 MANF RHOQ CDK6 CYC1 RGS4
COL2A1 NR4A1 VWF CHAC1 IDO1 NFE2L1 RORC KLF15 GAB1 ATP5PD MMUT ALOX5 CALR HSD11B1 RAF1 EIF2A KLHL28 RPAIN ADRB2 MT2A RASA2 PRSS16 PRF1 HSDL2 NDUFV2
LIPC KDR EPHX1 TNFAIP3 PLA2G4A TNFSF11 PRKCE CHRNA4 ASS1 ABCA1 GZMA SFXN1 SYK RAD51 TIMP3 STMN1 HERPUD1 PECAM1 IL17RA LDB2 IGSF8 ITGB1 LRG1 COL6A2 E2F3
KDELR3 MMP7 MAPK14 STC2 ADAMTS1 SPHK1 SMAD3 GSTM2 BBC3 TUBA1A TAT PDIA6 GSK3A SLC25A5 ACAA1 MAP3K7 NDUFS1 CRIP1 DNMT3B ATP8B2 TXNDC16 ATG3 CLCN3 PLPP3 GPNMB
SLC20A1 HAO2 JAK2 IRAK2 OTC NFKBIE PTK2B MYH9 INHA H4C9 DLAT ENPEP GPC1 UBB SLC2A1 PIK3R3 ATP5MC1 HIGD1A NAPEPLD SOCS6 ARHGAP45 MRPL16 CHDH RCOR1 MARK1
NR1D1 SLC7A11 GH1 SAT1 TGFBR1 CALM1 SLCO1B3 C4B KCNJ8 PC AZIN1 GLDC CRH GJB1 HADH GRN EEF1A1 NAP1L5 RRM2 C2CD2 SART1 TRPM6 CDCA4 RYR1 SPON1
DVL2 PBX3 ENDOG NANS CDYL GPAT3 PALLD CSF3 S100B GUSB IGF2 KRT8 HTR2C PMP22 ECH1 CCNB2 SLC22A3 PRKAA1 CEL WSB1 ISYNA1 G6PD SLC5A5 CYP51A1 SLC7A5
MAP3K5 SELENOS MXRA7 SLC17A8 RHEBL1 NAPA HEYL AXIN2 GOT2 EPOR SPDL1 CXCL9 PTGES INSIG1 GJA1 EDNRB BUB1B ACO2 SLC25A25 CAMK4 TPD52L1 TXNL1 ZFP36L2 PEX11A TGFB2
IVNS1ABP BRCA1 CPSF6 HAX1 SURF1 SOX13 MRPL13 EBI3 TPI1 CIDEC HSP90B1 RPS6KA1 PRMT1 KIF20A VLDLR SOCS3 ALPL DRD4 WNT10A ARPP21 SLC22A5 BACH1 SBSPON PPL FANCL
MAP1A AK2 GYPC SYTL2 DCAF8 ART4 NCF1 GCK KLF9 ATP1A1 ACLY DDX49 LGALS3BP SGK1 IDH3A NQO2 USP2 SLC25A19 KCNH2 HNF1B QPRT RDH10 S100A4 KIFC3 PXMP4
ABLIM3 CREB3L3 PPP2R5A TBXAS1 PSMA1 ACSL5 AKR1D1 TOB1 HSD3B2 CKB BARD1 LUM PAICS DCLK1 GNB1 GCG ELOVL6 CREM LIF NCOA1 HMGB2 ADORA2A HLA-A TK2 EIF4E2
CDR2 NDUFS2 RAD17 RERG MYADM SUV39H1 PEX19 SMAD9 PLLP DEPTOR ADSS1 OAZ3 ORM1 LCN2 KYNU WIPI1 MYH10 PAWR ADORA2B SNAI2 IGF2R ALDOA TNFRSF1B
